Organism: Macaca mulatta
Source: Gene Ontology annotations
Aspect: biological process
Evidence codes: IEA electronic annotation

Genes annotated directly: involved in, IEA (4):
- TBX3 (T-box transcription factor 3)
- SHOX2 (SHOX homeobox 2)
- TBX18 (T-box transcription factor 18)
- ISL1 (ISL LIM homeobox 1)

GO term: sinoatrial node cell development
The process whose specific outcome is the progression of a sinoatrial (SA) node cell over time, from its formation to the mature state. SA node cells are pacemaker cells that are found in the sinoatrial node.
Identifier: GO:0060931
Synonyms: SA node cell development; SAN cell development
Parent terms: is a cardiac pacemaker cell development; part of sinoatrial node cell differentiation
